positive regulation of central B cell tolerance induction (GO:0002897)
Mus musculus, miEAA, GO Annotations indirect mature

microRNAs (1):
mmu-miR-297a-5p
